Organism: Homo sapiens
Source: ChEA3 tissue library, urinary
Content: genes co-expressed with the factor in samples of this tissue

Co-expressed genes (300):
ZNF772, ZNF417, ZNF551, ZNF780B, ZNF264, ICE2, ZMYM2, ZNF254, MGA, ZNF708, ZNF587B, ZNF559, ZNF260, ZFP14, ZNF33A, NHLRC2, ATF7IP, ZNF100, ALG10B, ZNF207, SCAF11, ZNF224, ZBTB37, ZNF561, MCM9,
ZNF507, ANGEL2, ZNF107, ZNF84, ZNF621, SPICE1, ZNF197, ZFYVE16, ZNF736, ZNF587, ZFP62, ZNF248, ZNF594, ZNF814, DPY19L3, ZNF543, ZFP30, ZNF549, ZNF81, ZKSCAN8, BPTF, ARID2, PIK3C3, SMG1, NAPB,
ZNF562, ZNF320, PGAP1, ZNF37BP, WASH5P, ABI2, PSMD10P1, THADA, ZNF586, AQR, ZNF616, GTF2I, ZNF606, ZNF528, PANK3, OGT, NF1, VPS8, ZNF808, DMTF1, TOGARAM1, ZNF292, IPO5P1, ZNF43, ZNF577,
HELZ, SPG11, FBXL4, PCMTD2, NKTR, ZNF235, ZNF284, MTX3, MLH3, HERC2P9, ZNF252P, ALMS1, ZNF160, ZNF544, ZNF493, ZNF514, ZNF121, AGO4, DCAF16, ATG14, ZNF529, UBN2, ZNF615, ZNF780A, ZNF799,
GPATCH2L, ZNF181, ZNF37A, FNTA, ZSCAN23, SENP6, CLASP2, RP11-474L11.5, MON2, TIGD1, ZNF451, S100PBP, NUFIP2, PTPN13, GDAP2, RP11-631M21.7, ZNF611, ZNF623, LRRC37A2, HP1BP3, ZNF91, TRIM13, ZNF790, SRP72P2, ZNF268,
ZNF8, GK5, ZNF75D, DICER1, ZNF440, ZKSCAN1, PUS7L, ZNF671, OGA, ZNF266, CCNT2, OMG, ZNF439, MBTD1, ZNF211, USP34, ZNF429, TASOR, ZNF225, ZNF321P, ZNF546, ZNF605, COA1, ZYG11B, PLEKHH1,
ZFX, PROX2, FZD3, WDR27, VHL, SMG1P3, KANSL1, NPEPPS, N4BP2, ZNF83, ZNF141, ZBTB40, POU5F2, SMAD4, ZNF552, ZNF33B, ARL17B, ZNF548, LINS1, PPIP5K2, SFT2D2, TET2, SPDYE16, ZNF680, AC074141.3,
ZNF180, LCOR, ZNF253, BMPR1A, RBAK, ZNF721, AVL9, LATS1, ZC3H11A, TMEM168, ZNF655, ZNF460, TUT4, TNKS, CMTR2, SMG1P1, RP11-124L9.1, CCSER1, ZNF571, SLX4IP, INTS6, DOP1A, SENP5, DDX18P5, RP1-168P16.3,
AC002543.2, RP11-420K10.1, UBAP1L, RP1-315G1.1, CEP97, TMEM161B, ZNF397, RP11-75A9.3, ZNF875, PIKFYVE, RGPD6, ZNF846, ZNF681, DDI2, N4BP2L2, APPBP2, MARCHF6, DCLRE1C, PFN1P2, TIA1, CEP68, NOPCHAP1, CTDSPL2, UGGT2, RP11-1023L17.1,
TBCK, ZNF518B, SOS1, SPIN3, MYSM1, MCPH1, ZNF714, BRAF, ZNF568, CENPC, ZNF570, ZNF195, CEP192, NPIPB4, B4GALNT2, TAS2R30, MED23, ACVR2B, ZNF558, ZNF329, ZNF426, CTD-2554C21.2, ZNF510, TAS2R13, TRMT5,
CHD6, ZNF134, VPS13B, RP11-22B10.3, FARP2, ZBED5, RP11-255H23.2, ZNF28, ADNP, ARID1B, SESN3, DDHD1, SYNRG, PBX1, KATNBL1, APAF1, ZNF234, SLC35E2B, SECISBP2, NRBF2P5, ZNF559-ZNF177, SIDT1, KIAA0753, KRR1P1, ZNF678,
REL, RAD51B, NAIP, RC3H1, PTAR1, PAPOLA, ZNF17, ZNF441, POU2F1, ZSCAN29, REV3L, USP33, FSIP2, MAK, HACE1, KLHL24, ZNF250, MRTFB, CSPG4P12, RP11-477E3.2, RSRP1, KMT2C, CHD9, POC1B, SHPRH

Transcription factor: ZNF776 (zinc finger protein 776)
